Organism: Bos taurus
Source: Gene Ontology annotations
Aspect: biological process
Evidence codes: IEA electronic annotation

Genes annotated directly (1):
- NCKAP1L (NCK associated protein 1 like): involved in, IEA

GO term: positive regulation of gamma-delta T cell differentiation
Any process that activates or increases the frequency, rate or extent of gamma-delta T cell differentiation.
Identifier: GO:0045588
Synonyms: positive regulation of gamma-delta T lymphocyte differentiation; positive regulation of gamma-delta T-cell differentiation; positive regulation of gamma-delta T-lymphocyte differentiation; up regulation of gamma-delta T cell differentiation; up-regulation of gamma-delta T cell differentiation; upregulation of gamma-delta T cell differentiation
Parent terms: is a positive regulation of T cell differentiation; is a regulation of gamma-delta T cell differentiation; is a positive regulation of gamma-delta T cell activation
Regulates: positively regulates gamma-delta T cell differentiation
